# CCDC144NL-AS1 (CCDC144NL antisense RNA 1)

Organism: Homo sapiens
Source: LncTarD

Positively regulated targets (2):
- MMP9 (matrix metallopeptidase 9): Endometriosis, cell migration(+);cell invasion(+); PMID 30496345
- VIM (vimentin): Endometriosis, cell migration(+);cell invasion(+); PMID 30496345
